Organism: Homo sapiens
Source: ChEA3, Enrichr query co-occurrence library
Content: the 300 genes that most often appear with the factor in gene lists submitted for enrichment analysis

Co-occurring genes (298):
NCOA3, EGR1, PMAIP1, FEM1C, HOOK2, POLR1B, TRAF3, PXDN, MYC, BHLHE40, CDKN1A, AURKB, DUSP12, POLR1G, SRCAP, PTP4A1, LRIG1, PDPK1, KLF6, LCOR, TXNIP, LDLR, CYLD, CCNF, ADM,
DDIT4, GNPDA1, SRSF7, CD44, POPDC1, H3-3B, SGK1, KLF10, GADD45B, MELTF, MXI1, YOD1, RHOB, DUSP5, HHAT, CPEB4, ARL4C, MXD1, YWHAZ, POLR2D, BTG2, ATF3, ZNF267, KIF1B, FOS,
ANKRD46, RGS2, CDC25A, NRBF2, PPP1R10, FOXN2, SERPINB8, FEN1, JARID2, PRNP, MARCKS, TUBB2A, RACGAP1, DTX3L, FANCA, STAT1, THBS1, IRF2BP2, RRM2, MEF2C, JUN, BTG1, SMAD7, CXCL10, PKN1,
IFRD1, BZW1, MCL1, H2BC5, CSRNP1, FOXO3, ITM2C, HNRNPC, COLEC11, TRIB1, MIEF1, BRD2, GDF15, ZBTB10, PRDM1, IRF1, TNFRSF10B, AURKA, CHSY1, ZNF281, CPT1A, CTDSP2, EED, TNFAIP3, CHD1,
CXCR4, ACSL3, SLC25A44, SOD2, RNF4, CTBP2, STAG2, CD83, FASN, POLR3D, MAP1LC3B, SLC38A2, HSPA13, HNRNPU, MASTL, TIPARP, ABCA1, TRIM21, HSPA8, E2F3, IFIT1, HOOK1, EZH2, IGF1R, MRPS12,
DNAJB1, ARID5B, NFYA, MAFB, HMMR, HIF1A, RUNX1, HBEGF, ZNF557, EFNB2, E2F6, LMNB1, CD59, SLC7A11, MBNL1, CDK6, IRF7, MKNK2, NEMP1, MAP3K1, ZC3H12C, CBX4, CCNT2, PIGU, RAN,
CALU, EIF5, ZNF263, NR3C1, NABP1, IL6ST, FBXO45, TRIP12, CAMSAP2, SLC16A1, IRS2, ETS1, CITED2, B3GNT2, SOX4, VEGFA, ZEB1, RNF138, IFIT3, DNAJB4, DNAJA1, PARP12, VCAN, BCL6, IL32,
ARID3A, SNN, TNIK, AK2, AMD1, MDM2, NEDD9, MYLIP, HSPA1A, PEA15, ZNF644, ZMYND8, SPRED1, H2BC21, LYN, SIRT1, OSER1, EDN1, SLC22A5, ZNF217, IFIT5, CREBBP, SLC30A1, RAP2B, UBE2D3,
KMT2C, CENPA, ZC3H4, AEN, FYN, NFIL3, AGO2, CELSR1, EFNA2, SP110, FOSL2, DUSP6, BRIP1, IL6R, KLF12, RND3, SH3GLB1, GCH1, LRATD2, SMIM29, TTPAL, DDIT3, NFKBIA, SACS, CREM,
SLC20A1, FBXW7, PNRC2, MLF2, CBFB, BRCA1, BIRC5, GTPBP4, CDCA4, SOCS1, SMCHD1, ZNF268, NACC2, PLAGL2, FNDC3B, DNAJC6, PITRM1, NAMPT, IER3, DDR2, EPHA4, EDEM3, SACK1D, ID1, MAT2A,
BCLAF1, APOL6, FADD, RIPOR2, VANGL1, SLC38A1, PRKAR1A, CEMIP2, PPP2CA, NMI, HSPA4L, MTF2, SLC2A3, SLC7A5, UBTF, SOX9, BAZ1A, TSC22D1, UBE2I, IFI6, RAB11FIP1, STAT3, IER5, PRKACB, SESN2,
HNRNPA2B1, DYRK2, MAFF, ETS2, ZNF264, NUP98, MIDEAS, TOR1AIP1, CHST15, ZFP36, DUSP4, RFWD3, PLSCR1, CKAP4, BCL11A, MNT, SRSF1, TGIF1, ZNF780A, ZNF473, ZNF529, CCNA2, ID3

Transcription factor: ZNF200 (zinc finger protein 200)
